Phenotype: chemical compound accumulation: decreased (S-adenosyl-L-homocysteine)
Species: Saccharomyces cerevisiae S288C
Database: Saccharomyces Genome Database phenotype annotations
Parent terms: is a chemical compound accumulation: decreased

Genes whose perturbation gives this phenotype (1):
- MDM1 (Mdm1p): null, classical genetics, synthetic complete (SCD) | methionine (1mM), null mutant displays reduced SAH levels relative to wt upon addition of exogenous methionine PMID:42202073
